SW837
Homo sapiens, Harmonizome dataset COSMIC Cell Line Gene Mutation Profiles

Set type: cell line
Association: gene-cell line associations by mutation of gene in cell line
Measurement: gene mutation by data aggregation

Genes (328):
ABCC3, ACVR2A, ADAM9, ADAMTS10, ADAMTS3, ADAMTS6, ADAMTSL2, ADCK1, ADCY4, ADGRB3, ADGRG4, ADH5, AFAP1, AFAP1L1, AFP, AGT, AKAP3, AKAP6, ALPK1, AMER1, AMPD3, ANK1, ANKRD18A, ANKRD30A, ANKRD36,
ANO5, APC, ARCN1, ARHGEF15, ATM, B4GALT1, BAHCC1, BAHD1, BEND2, BIN1, BMP3, BMPR1B, BRD7, BRS3, BTBD7, CACNB2, CADM1, CADM3, CAMTA1, CASK, CCDC136, CCDC191, CCDC24, CCDC30, CCL28,
CCT8L2, CDC27, CDH26, CDK5RAP2, CDS2, CENPI, CEP170, CFAP65, CGN, CHD6, CLCNKB, CLK2, COBL, COL5A2, COL7A1, CPVL, CSMD3, CUBN, CYP2A6, CYP46A1, DBT, DCAF4L2, DCSTAMP, DCTN1, DDX60,
DKK2, DNAH17, DNAJC25-GNG10, DNAJC6, DOCK4, DRD1, DSCAML1, DZIP1, E4F1, ECPAS, EGFR, EGLN1, EIF2AK3, EIF5B, ELMO3, ELOA, ELOA2, EML1, ENPP5, EPHA5, ERAL1, ERAP1, ERBIN, ERC2, ERVW-1,
ETNPPL, ETS2, FBXW11, FBXW7, FCRL1, FGF2, FGF5, FN1, FRG1BP, FRYL, FUBP1, FUS, G3BP1, GABRE, GABRG3, GALNT1, GALNT8, GARNL3, GAS2L2, GBP3, GDF3, GIT1, GLB1L3, GLG1, GNG10,
GP2, GPC2, GPER1, GPM6B, GPR156, GRIA2, GRIN2B, GRINA, GRK5, HCAR1, HCLS1, HECW1, HIP1R, HMCN1, HMGXB4, HOXC9, IPO8, IQGAP3, IQUB, JADE1, JAM3, JPH2, KAT5, KCNC3, KCNH4,
KCNJ12, KCNN2, KIAA0930, KIAA1671, KIF20B, KIF26B, KLC2, KMT2C, KRAS, KRT84, L3MBTL3, LAMA2, LDB2, LNX1, LRFN5, LRRC32, LRRC4C, LXN, MAMDC4, MAP2, MAP4K1, MATN1, MCAM, MCMBP, ME3,
MEGF6, MEGF8, MEIS1, MEIS2, MELTF, MPHOSPH9, MPP2, MROH2A, MUC21, MUC4, MUC6, MYC, MYH8, MYO1G, MYO9A, MYT1L, NEK11, NELFA, NETO1, NFXL1, NIBAN1, NLRX1, NME8, NTM, NUP88,
OAT, OR10H4, OR10R2, OR13D1, OR4A15, OR5AS1, OR8K3, PALS1, PAQR7, PAX8, PCDH15, PCDHB10, PCDHB11, PCLO, PGAP1, PGR, PLA2G3, PLA2G7, PLEKHM2, POLQ, POM121, PPFIBP1, PPP1CC, PRB4, PREX1,
PROM2, PRPF19, PRRC2C, PSG5, PSMC1, PSMD4, QPCT, RAB6C, RAI1, RALGAPA1, RANBP6, RAPGEF1, RB1CC1, RBFOX2, REEP6, RFX2, RGS6, RNF157, RPGRIP1, RPL21P44, RXRG, SACS, SAMD4B, SAMHD1, SAMSN1,
SCN10A, SCRN2, SDAD1, SDK1, SEC24D, SH3GL2, SHANK1, SLC16A6, SLC18A3, SLC27A6, SLC35B4, SLC4A1, SLC4A4, SLC5A5, SLC9A1, SLC9A8, SLITRK3, SMG8, SNRNP200, SORCS1, SOX5, SOX6, SPECC1, SPICE1, SPNS3,
SPOCD1, SPTLC3, SYNE1, SYTL2, TACC2, TAOK3, TBCEL, TECPR1, TESK1, TEX14, TG, THBS3, TIE1, TMC6, TMEM107, TMEM63C, TNNC2, TNXB, TP53, TPR, TRAPPC13, TRO, TRPM1, TRPS1, TSKS,
TTI1, TTN, UBR4, UGT2B10, UMODL1, UNKL, VPS8, WDR24, WFDC6, XPC, ZFHX3, ZIM3, ZNF268, ZNF281, ZNF417, ZNF429, ZNF43, ZNF517, ZNF561, ZNF571, ZNF616, ZNF624, ZNF629, ZNF682, ZNF75A,
ZNF793, ZW10, ZYX
